Gene set: cholesterol homeostasis (GO:0042632)
Species: Drosophila melanogaster
Database: FlyEnrichr library GO Biological Process 2018
Set type: genes annotated to a Gene Ontology biological process

Genes (11):
Akt, EcR, gig, GstE14, Hr96, InR, mag, Rheb, sit, SNF4Agamma, Tsc1
